# parallel fiber to Purkinje cell synapse

Organism: Gallus gallus
Source: Gene Ontology annotations
Aspect: cellular component
Evidence codes: IEA electronic annotation; ISS sequence or structural similarity

An excitatory synapse formed by the parallel fibers of granule cells synapsing onto the dendrites of Purkinje cells.

Genes annotated directly (1):
- CALB2 (calbindin 2): is active in, ISS

Genes annotated directly: is active in, IEA (13):
- CADM3 (cell adhesion molecule 3)
- CADPS2 (calcium dependent secretion activator 2)
- CBLN1 (cerebellin 1 precursor)
- CNTN6 (contactin 6)
- GNB5 (G protein subunit beta 5)
- GRID2 (glutamate ionotropic receptor delta type subunit 2)
- KCNJ3 (Potassium inwardly rectifying channel subfamily J member 3)
- LOC415414 (unc-13-like)
- MGLL (monoglyceride lipase)
- PPFIA4 (PTPRF interacting protein alpha 4)
- PPP3R1 (protein phosphatase 3 regulatory subunit B, alpha)
- SPTBN2 (spectrin beta, non-erythrocytic 2)
- SUSD4 (sushi domain containing 4)

Identifier: GO:0098688
Parent terms: is a excitatory synapse
